Organism: Arabidopsis thaliana
Source: Plant Cistrome DAP-seq (O'Malley et al. 2016)
Assay: DAP-seq on native, methylated leaf genomic DNA
Peaks: 6541
Target rule: peak summit from 1,000 bp upstream to 200 bp downstream of the gene start

Genes with a peak near their start (2686):
2-Cys Prx B, 3BETAHSD/D1, AAE14, AAE5, AAE7, AAP3, AAP8, AAT, ABAP1, ABCB12, ABCB20, ABCB21, ABCB28, ABCB29, ABCB3, ABCG12, ABCG19, ABCG31, ABCG32, ABCG4, ABCG8, ABCI11, ABCI17, ABCI7, ABI5,
ABO5, ABR1, ACBP3, ACD11, ACD2, ACI1, ACO2, ACR11, ACT11, ACX2, ADK1, ADNT1, ADS2, ADT2, AFH14, AGC1.7, AGD6, AGD7, AGG3, AGL30, AGL75, AGL93, AGL96, AGL97, AGO1,
AGO2, AGO3, AGO5, AGP1, AGP15, AGP16, AGP20, AGP22, AGP23, AGP6, AGT2, AGY1, AHG2, AK-HSDH II, AK-LYS1, AKINBETA1, AKN2, AKR2, AKR4C11, AlaAT1, ALF4, ALG3, ALKBH2, ALN, AMK2,
AMP1, AMR1, AMT1;3, AMT1;4, AMY2, ANT1, AOX1A, AOX2, AP1, AP4.3A, APC8, APE1, APEM9, APG10, APPR6, APTX, AR401, ARA4, ARF10, ARFD1A, ARI8, ARIA, ARL1, ARP6, ARR6,
ASA2, ASG3, ASHR2, ASP1, ASPGA1, AT-HF, AT-HSFA5, AT-IE, AT-P4H-1, At17.1, AT1G01250, AT1G01350, AT1G01453, AT1G01570, AT1G01725, AT1G01760, AT1G01810, AT1G01870, AT1G01910, AT1G01920, AT1G01930, AT1G01940, AT1G01970, AT1G02060, AT1G02150,
AT1G02330, AT1G02370, AT1G02410, AT1G02710, AT1G02890, AT1G02960, AT1G02965, AT1G03150, AT1G03260, AT1G03540, AT1G03687, AT1G03760, AT1G03810, AT1G03890, AT1G04140, AT1G04420, AT1G04445, AT1G04590, AT1G04670, AT1G04778, AT1G04930, AT1G04945, AT1G05060, AT1G05080, AT1G05136,
AT1G05380, AT1G05780, AT1G05805, AT1G05925, AT1G05930, AT1G06002, AT1G06020, AT1G06030, AT1G06380, AT1G06720, AT1G06730, AT1G06840, AT1G06880, AT1G06900, AT1G07070, AT1G07128, AT1G07310, AT1G07476, AT1G07500, AT1G07820, AT1G07901, AT1G08210, AT1G08270, AT1G08280, AT1G08400,
AT1G08410, AT1G08710, AT1G08750, AT1G08845, AT1G09010, AT1G09195, AT1G09200, AT1G09730, AT1G10320, AT1G10330, AT1G10390, AT1G10580, AT1G10770, AT1G10980, AT1G11220, AT1G11380, AT1G11540, AT1G11630, AT1G11640, AT1G11660, AT1G11710, AT1G11740, AT1G11930, AT1G11940, AT1G12000,
AT1G12020, AT1G12030, AT1G12130, AT1G12500, AT1G12800, AT1G13350, AT1G13380, AT1G13610, AT1G13820, AT1G13910, AT1G14010, AT1G14020, AT1G14225, AT1G14345, AT1G14450, AT1G14470, AT1G14670, AT1G14780, AT1G14810, AT1G15015, AT1G15130, AT1G15140, AT1G15150, AT1G15165, AT1G15170,
AT1G15230, AT1G15240, AT1G15400, AT1G15530, AT1G15540, AT1G15810, AT1G15825, AT1G15830, AT1G15900, AT1G15970, AT1G16290, AT1G16310, AT1G16445, AT1G16500, AT1G16650, AT1G16740, AT1G16840, AT1G17350, AT1G17450, AT1G17520, AT1G17665, AT1G18030, AT1G18270, AT1G18280, AT1G18680,
AT1G18830, AT1G18940, AT1G19000, AT1G19020, AT1G19025, AT1G19210, AT1G19230, AT1G19240, AT1G19460, AT1G19490, AT1G19650, AT1G19680, AT1G19960, AT1G19970, AT1G19980, AT1G20100, AT1G20110, AT1G20290, AT1G20310, AT1G20370, AT1G20480, AT1G20515, AT1G20910, AT1G21327, AT1G21350,
AT1G21680, AT1G21770, AT1G23300, AT1G23390, AT1G23750, AT1G24110, AT1G24310, AT1G24350, AT1G24610, AT1G25530, AT1G26100, AT1G27050, AT1G27060, AT1G27090, AT1G27135, AT1G27150, AT1G27420, AT1G27470, AT1G27480, AT1G27590, AT1G27700, AT1G27880, AT1G28140, AT1G28390, AT1G29030,
AT1G29160, AT1G29250, AT1G29290, AT1G29320, AT1G29680, AT1G29760, AT1G29870, AT1G29950, AT1G29951, AT1G29952, AT1G30130, AT1G30730, AT1G30755, AT1G30757, AT1G30800, AT1G30880, AT1G30890, AT1G30960, AT1G31335, AT1G31410, AT1G31870, AT1G32172, AT1G32420, AT1G32520, AT1G32530,
AT1G32570, AT1G32690, AT1G33100, AT1G33110, AT1G33250, AT1G33290, AT1G33330, AT1G33350, AT1G33415, AT1G33840, AT1G34150, AT1G34315, AT1G34580, AT1G34630, AT1G35350, AT1G36980, AT1G42430, AT1G42480, AT1G44125, AT1G44224, AT1G44770, AT1G44780, AT1G44960, AT1G45100, AT1G45110,
AT1G47271, AT1G47310, AT1G47380, AT1G47497, AT1G47530, AT1G47900, AT1G48200, AT1G48210, AT1G48570, AT1G48750, AT1G48870, AT1G48980, AT1G49170, AT1G49650, AT1G49870, AT1G49980, AT1G50510, AT1G50910, AT1G50920, AT1G50980, AT1G51310, AT1G51370, AT1G51380, AT1G51550, AT1G51570,
AT1G51580, AT1G51650, AT1G52220, AT1G52320, AT1G52325, AT1G52330, AT1G52390, AT1G52510, AT1G52550, AT1G52750, AT1G53010, AT1G53080, AT1G53290, AT1G53325, AT1G53330, AT1G53780, AT1G53785, AT1G54120, AT1G54215, AT1G54290, AT1G54300, AT1G54670, AT1G54680, AT1G54700, AT1G54920,
AT1G54930, AT1G55000, AT1G55030, AT1G55090, AT1G55546, AT1G55625, AT1G55880, AT1G55890, AT1G55930, AT1G56060, AT1G56090, AT1G56180, AT1G56540, AT1G57770, AT1G58060, AT1G58150, AT1G59710, AT1G59960, AT1G60230, AT1G60380, AT1G61770, AT1G62150, AT1G62160, AT1G62422, AT1G62490,
AT1G62730, AT1G62790, AT1G62850, AT1G62970, AT1G63110, AT1G63300, AT1G63810, AT1G63980, AT1G64107, AT1G64120, AT1G64130, AT1G64140, AT1G64142, AT1G64190, AT1G64583, AT1G64618, AT1G64620, AT1G65020, AT1G65070, AT1G65080, AT1G65230, AT1G65240, AT1G65950, AT1G66890, AT1G67470,
AT1G67785, AT1G67792, AT1G68200, AT1G68500, AT1G68770, AT1G68950, AT1G69000, AT1G69485, AT1G69587, AT1G69900, AT1G70150, AT1G70350, AT1G70360, AT1G70420, AT1G70650, AT1G71140, AT1G71180, AT1G71280, AT1G71290, AT1G71370, AT1G71490, AT1G71730, AT1G71740, AT1G71760, AT1G71850,
AT1G71865, AT1G72110, AT1G72160, AT1G72170, AT1G72270, AT1G72340, AT1G72500, AT1G72530, AT1G72790, AT1G72810, AT1G72855, AT1G73050, AT1G73110, AT1G73320, AT1G73550, AT1G73560, AT1G73570, AT1G73820, AT1G73875, AT1G73885, AT1G73940, AT1G74060, AT1G74330, AT1G74410, AT1G74510,
AT1G74730, AT1G74780, AT1G74929, AT1G75000, AT1G75335, AT1G75360, AT1G75890, AT1G76120, AT1G76720, AT1G76740, AT1G76840, AT1G76880, AT1G76920, AT1G77122, AT1G77260, AT1G77270, AT1G77370, AT1G77405, AT1G77420, AT1G77480, AT1G77550, AT1G77570, AT1G77680, AT1G77730, AT1G78230,
AT1G78265, AT1G78280, AT1G78400, AT1G78450, AT1G78620, AT1G78760, AT1G78910, AT1G78990, AT1G78995, AT1G79020, AT1G79070, AT1G79075, AT1G79260, AT1G79520, AT1G79660, AT1G79870, AT1G79915, AT1G80060, AT1G80140, AT1G80170, AT1G80230, AT1G80325, AT1G80470, AT1G80720, AT1G80750,
AT1G80960, AT2G01010, AT2G01020, AT2G01021, AT2G01023, AT2G01220, AT2G01410, AT2G01480, AT2G01810, AT2G01920, AT2G02061, AT2G02370, AT2G02400, AT2G02410, AT2G02570, AT2G02970, AT2G03250, AT2G03850, AT2G04090, AT2G04230, AT2G04235, AT2G04390, AT2G04790, AT2G05812, AT2G05910,
AT2G06000, AT2G07180, AT2G08986, AT2G11890, AT2G13422, AT2G13440, AT2G14860, AT2G14878, AT2G15440, AT2G15580, AT2G15610, AT2G15630, AT2G15695, AT2G15980, AT2G16200, AT2G16510, AT2G16710, AT2G16760, AT2G17020, AT2G17030, AT2G17350, AT2G17360, AT2G17630, AT2G17670, AT2G17705,
AT2G17850, AT2G18100, AT2G18400, AT2G18410, AT2G18900, AT2G19180, AT2G19410, AT2G19630, AT2G20210, AT2G20250, AT2G20360, AT2G20784, AT2G20920, AT2G21130, AT2G21190, AT2G21237, AT2G21290, AT2G21690, AT2G21700, AT2G21780, AT2G21960, AT2G22270, AT2G22530, AT2G22600, AT2G23070,
AT2G23100, AT2G23110, AT2G23348, AT2G23390, AT2G23540, AT2G24395, AT2G24410, AT2G25130, AT2G25320, AT2G25560, AT2G25760, AT2G25800, AT2G26840, AT2G27290, AT2G27480, AT2G28460, AT2G28600, AT2G28790, AT2G28920, AT2G29770, AT2G29800, AT2G29810, AT2G30000, AT2G30300, AT2G30320,
AT2G30560, AT2G31018, AT2G31410, AT2G31920, AT2G32170, AT2G32415, AT2G32600, AT2G33006, AT2G33010, AT2G33180, AT2G33550, AT2G33793, AT2G33845, AT2G33847, AT2G34100, AT2G34380, AT2G34530, AT2G34585, AT2G34740, AT2G34970, AT2G35040, AT2G35050, AT2G35075, AT2G35410, AT2G35540,
AT2G35658, AT2G35900, AT2G35920, AT2G36026, AT2G36130, AT2G36220, AT2G36295, AT2G36330, AT2G36480, AT2G36670, AT2G36950, AT2G37240, AT2G37310, AT2G37320, AT2G37370, AT2G37470, AT2G37478, AT2G37480, AT2G37680, AT2G37690, AT2G37980, AT2G38100, AT2G38330, AT2G38480, AT2G39020,
AT2G39280, AT2G39300, AT2G39520, AT2G40010, AT2G40020, AT2G40050, AT2G40450, AT2G40760, AT2G40765, AT2G41040, AT2G41120, AT2G41130, AT2G41160, AT2G41225, AT2G41640, AT2G41760, AT2G41905, AT2G42020, AT2G42080, AT2G42450, AT2G42650, AT2G42670, AT2G42720, AT2G42780, AT2G43110,
AT2G43137, AT2G43140, AT2G43235, AT2G43260, AT2G43370, AT2G43460, AT2G43550, AT2G43720, AT2G43760, AT2G43780, AT2G44040, AT2G44060, AT2G44255, AT2G44630, AT2G44640, AT2G44730, AT2G44860, AT2G45161, AT2G45460, AT2G45620, AT2G45860, AT2G46290, AT2G46300, AT2G46308, AT2G46490,
AT2G46900, AT2G46915, AT2G46930, AT2G47020, AT2G47050, AT2G47250, AT2G47360, AT2G47720, AT2G47830, AT2G47844, AT2G47850, AT2G47870, AT2G47960, AT2G48030, AT2G48080, AT2G48090, AT2G48100, AT3G01060, AT3G01085, AT3G01210, AT3G01360, AT3G01472, AT3G01520, AT3G01620, AT3G01630,
AT3G01705, AT3G01720, AT3G01830, AT3G01850, AT3G01860, AT3G01920, AT3G02080, AT3G02420, AT3G02430, AT3G02645, AT3G02650, AT3G02740, AT3G02760, AT3G02790, AT3G02930, AT3G03130, AT3G03150, AT3G03160, AT3G03180, AT3G03290, AT3G03610, AT3G03890, AT3G03920, AT3G03980, AT3G04040,
AT3G04350, AT3G04490, AT3G04500, AT3G04525, AT3G04600, AT3G04650, AT3G04890, AT3G05250, AT3G05540, AT3G05545, AT3G05570, AT3G05620, AT3G05700, AT3G05937, AT3G05990, AT3G06142, AT3G06160, AT3G06470, AT3G06570, AT3G06590, AT3G06665, AT3G06962, AT3G07115, AT3G07120, AT3G07200,
AT3G07215, AT3G07250, AT3G07290, AT3G07440, AT3G07620, AT3G07870, AT3G07910, AT3G08530, AT3G08630, AT3G08640, AT3G08880, AT3G09030, AT3G09060, AT3G09320, AT3G09410, AT3G09430, AT3G09550, AT3G09570, AT3G09585, AT3G09630, AT3G09670, AT3G09735, AT3G09750, AT3G09980, AT3G10030,
AT3G10060, AT3G10130, AT3G10526, AT3G10530, AT3G10680, AT3G10986, AT3G11250, AT3G11450, AT3G11460, AT3G11560, AT3G11591, AT3G11640, AT3G11760, AT3G11950, AT3G11960, AT3G12100, AT3G12260, AT3G12290, AT3G12345, AT3G12502, AT3G12590, AT3G12860, AT3G12870, AT3G12880, AT3G13030,
AT3G13070, AT3G13140, AT3G13160, AT3G13175, AT3G13223, AT3G13224, AT3G13225, AT3G13335, AT3G13430, AT3G13440, AT3G13740, AT3G13780, AT3G14060, AT3G14075, AT3G14120, AT3G14172, AT3G14390, AT3G14480, AT3G14540, AT3G15010, AT3G15055, AT3G15110, AT3G15111, AT3G15180, AT3G15200,
AT3G15250, AT3G15251, AT3G15260, AT3G15357, AT3G15520, AT3G15780, AT3G15930, AT3G16990, AT3G17152, AT3G17720, AT3G17770, AT3G17780, AT3G17890, AT3G18190, AT3G18230, AT3G18310, AT3G18362, AT3G19120, AT3G19274, AT3G19500, AT3G19508, AT3G19520, AT3G19630, AT3G20390, AT3G20460,
AT3G20820, AT3G21140, AT3G21215, AT3G21290, AT3G21610, AT3G21660, AT3G21690, AT3G21755, AT3G21781, AT3G22070, AT3G22230, AT3G22670, AT3G22980, AT3G23600, AT3G23750, AT3G23940, AT3G24040, AT3G24068, AT3G24506, AT3G24508, AT3G24860, AT3G25060, AT3G25580, AT3G25660, AT3G25805,
AT3G25880, AT3G26130, AT3G26147, AT3G26360, AT3G26580, AT3G26610, AT3G26700, AT3G26720, AT3G26770, AT3G26920, AT3G26990, AT3G27120, AT3G27130, AT3G27180, AT3G27330, AT3G27340, AT3G27416, AT3G27420, AT3G27700, AT3G28200, AT3G28330, AT3G28950, AT3G29300, AT3G29305, AT3G29310,
AT3G29375, AT3G29644, AT3G41761, AT3G41762, AT3G41768, AT3G41979, AT3G42660, AT3G43583, AT3G44400, AT3G44428, AT3G44430, AT3G44704, AT3G44830, AT3G44950, AT3G45310, AT3G45443, AT3G45740, AT3G45770, AT3G45880, AT3G45965, AT3G46080, AT3G46340, AT3G46990, AT3G47030, AT3G47070,
AT3G47380, AT3G47610, AT3G47830, AT3G47890, AT3G48020, AT3G48120, AT3G48490, AT3G48600, AT3G48800, AT3G48810, AT3G49200, AT3G49210, AT3G49320, AT3G49330, AT3G49400, AT3G49410, AT3G49490, AT3G49645, AT3G49820, AT3G49830, AT3G49950, AT3G50140, AT3G50190, AT3G50250, AT3G50270,
AT3G50370, AT3G50430, AT3G50682, AT3G50685, AT3G50790, AT3G50845, AT3G50860, AT3G50880, AT3G50895, AT3G51110, AT3G51180, AT3G51190, AT3G51200, AT3G51210, AT3G51560, AT3G51570, AT3G51870, AT3G51890, AT3G52105, AT3G52155, AT3G52260, AT3G52390, AT3G52460, AT3G52470, AT3G52610,
AT3G52710, AT3G52730, AT3G52765, AT3G52860, AT3G52960, AT3G53140, AT3G53430, AT3G53440, AT3G53600, AT3G54100, AT3G54360, AT3G54363, AT3G54366, AT3G54510, AT3G54625, AT3G54630, AT3G54750, AT3G55580, AT3G55680, AT3G55690, AT3G55780, AT3G56020, AT3G56120, AT3G56200, AT3G56470,
AT3G56810, AT3G56830, AT3G56840, AT3G56870, AT3G57010, AT3G57210, AT3G57220, AT3G57570, AT3G57700, AT3G57980, AT3G58020, AT3G58110, AT3G58140, AT3G58180, AT3G58440, AT3G58450, AT3G58470, AT3G58480, AT3G58600, AT3G58610, AT3G58660, AT3G58676, AT3G58760, AT3G58795, AT3G58980,
AT3G59068, AT3G59080, AT3G59300, AT3G59630, AT3G59640, AT3G59890, AT3G59980, AT3G60180, AT3G60200, AT3G60260, AT3G60410, AT3G60480, AT3G60750, AT3G60897, AT3G60980, AT3G61010, AT3G61260, AT3G61560, AT3G61660, AT3G61670, AT3G61680, AT3G61715, AT3G61790, AT3G61800, AT3G61810,
AT3G61825, AT3G61930, AT3G62000, AT3G62360, AT3G62370, AT3G62620, AT3G62710, AT3G63020, AT3G63400, AT4G00040, AT4G00342, AT4G00585, AT4G00590, AT4G00840, AT4G00905, AT4G01040, AT4G01310, AT4G01328, AT4G01400, AT4G01410, AT4G01575, AT4G01593, AT4G01860, AT4G01865, AT4G02040,
AT4G02360, AT4G02370, AT4G02760, AT4G02820, AT4G02940, AT4G03100, AT4G03150, AT4G03460, AT4G03480, AT4G03610, AT4G04760, AT4G04925, AT4G05070, AT4G05090, AT4G07950, AT4G08867, AT4G08960, AT4G09160, AT4G09580, AT4G09587, AT4G09630, AT4G09649, AT4G09670, AT4G09810, AT4G10030,
AT4G10450, AT4G10630, AT4G10740, AT4G10950, AT4G11230, AT4G11300, AT4G11655, AT4G11790, AT4G11870, AT4G12060, AT4G13010, AT4G13630, AT4G13720, AT4G13820, AT4G14100, AT4G14190, AT4G14226, AT4G14240, AT4G14730, AT4G14900, AT4G15030, AT4G15730, AT4G15810, AT4G15820, AT4G15885,
AT4G15890, AT4G16490, AT4G16695, AT4G16710, AT4G16748, AT4G17540, AT4G17760, AT4G18400, AT4G18460, AT4G18465, AT4G18520, AT4G18530, AT4G18950, AT4G19010, AT4G19150, AT4G19190, AT4G19390, AT4G19900, AT4G19940, AT4G20080, AT4G20290, AT4G20690, AT4G20760, AT4G20770, AT4G21065,
AT4G21310, AT4G21660, AT4G21720, AT4G21820, AT4G22240, AT4G22350, AT4G22720, AT4G23330, AT4G23500, AT4G23540, AT4G23930, AT4G24070, AT4G24175, AT4G24231, AT4G24320, AT4G24840, AT4G24880, AT4G25070, AT4G25386, AT4G25870, AT4G26120, AT4G26310, AT4G26542, AT4G26555, AT4G26670,
AT4G26860, AT4G26870, AT4G27510, AT4G27870, AT4G28020, AT4G28180, AT4G28230, AT4G28260, AT4G28290, AT4G28430, AT4G28564, AT4G28670, AT4G28690, AT4G28990, AT4G29310, AT4G29700, AT4G30097, AT4G30100, AT4G30150, AT4G30250, AT4G30680, AT4G30780, AT4G31010, AT4G31420, AT4G31430,
AT4G31830, AT4G32250, AT4G32510, AT4G32785, AT4G33355, AT4G33370, AT4G33560, AT4G33905, AT4G33930, AT4G33940, AT4G34265, AT4G34290, AT4G34310, AT4G34360, AT4G34840, AT4G34910, AT4G35320, AT4G35335, AT4G35380, AT4G35655, AT4G35725, AT4G35730, AT4G36580, AT4G36660, AT4G36680,
AT4G36750, AT4G37130, AT4G37380, AT4G37660, AT4G37895, AT4G38030, AT4G38040, AT4G38090, AT4G38092, AT4G38120, AT4G38215, AT4G38552, AT4G38560, AT4G38670, AT4G38825, AT4G39150, AT4G39160, AT4G39230, AT4G39235, AT4G39240, AT4G39404, AT4G39550, AT4G39560, AT4G39590, AT4G39720,
AT4G39795, AT4G39930, AT4G39952, AT4G39986, AT5G01170, AT5G01175, AT5G01320, AT5G01670, AT5G01710, AT5G01712, AT5G01780, AT5G01880, AT5G01881, AT5G01910, AT5G01980, AT5G02060, AT5G02090, AT5G02180, AT5G02220, AT5G02570, AT5G02615, AT5G02815, AT5G02870, AT5G02960, AT5G03030,
AT5G03100, AT5G03285, AT5G03350, AT5G03460, AT5G03560, AT5G03660, AT5G03930, AT5G04000, AT5G04047, AT5G04050, AT5G04160, AT5G04170, AT5G04420, AT5G04500, AT5G04610, AT5G04790, AT5G04800, AT5G04885, AT5G05240, AT5G05330, AT5G05370, AT5G05450, AT5G05480, AT5G05510, AT5G05520,
AT5G05550, AT5G05710, AT5G06110, AT5G06120, AT5G06180, AT5G06210, AT5G06280, AT5G06810, AT5G07090, AT5G07135, AT5G07140, AT5G07225, AT5G07230, AT5G07400, AT5G07760, AT5G07950, AT5G08500, AT5G08650, AT5G08660, AT5G08720, AT5G08770, AT5G08780, AT5G09380, AT5G09390, AT5G09430,
AT5G09540, AT5G09560, AT5G09655, AT5G10060, AT5G10340, AT5G10410, AT5G10625, AT5G10650, AT5G10700, AT5G10710, AT5G10900, AT5G10910, AT5G10920, AT5G11000, AT5G11230, AT5G11310, AT5G11620, AT5G11720, AT5G11770, AT5G11780, AT5G11840, AT5G11980, AT5G12010, AT5G12220, AT5G13340,
AT5G13350, AT5G13830, AT5G14011, AT5G14050, AT5G14105, AT5G14230, AT5G14440, AT5G14450, AT5G14690, AT5G14720, AT5G14790, AT5G14850, AT5G14860, AT5G14970, AT5G15060, AT5G15070, AT5G15190, AT5G15220, AT5G15400, AT5G16070, AT5G16235, AT5G16285, AT5G16286, AT5G16300, AT5G16330,
AT5G16340, AT5G16375, AT5G16410, AT5G16420, AT5G16460, AT5G16470, AT5G16810, AT5G16860, AT5G17070, AT5G17165, AT5G17262, AT5G17410, AT5G17560, AT5G17630, AT5G17660, AT5G17670, AT5G18180, AT5G18190, AT5G18200, AT5G18210, AT5G18340, AT5G19025, AT5G19050, AT5G19110, AT5G19290,
AT5G19300, AT5G19370, AT5G19570, AT5G19680, AT5G19840, AT5G19900, AT5G19930, AT5G19940, AT5G19960, AT5G20290, AT5G20370, AT5G20430, AT5G20580, AT5G20660, AT5G20890, AT5G21020, AT5G21070, AT5G21970, AT5G22120, AT5G22140, AT5G22150, AT5G22190, AT5G22340, AT5G22620, AT5G22760,
AT5G22850, AT5G22870, AT5G23250, AT5G23610, AT5G23920, AT5G24000, AT5G24460, AT5G24480, AT5G24490, AT5G24500, AT5G24570, AT5G24690, AT5G25070, AT5G25080, AT5G25440, AT5G25450, AT5G25550, AT5G25570, AT5G25800, AT5G26110, AT5G26180, AT5G26330, AT5G26840, AT5G26960, AT5G27370,
AT5G27390, AT5G27400, AT5G27410, AT5G27510, AT5G27860, AT5G27970, AT5G27980, AT5G27990, AT5G28040, AT5G28237, AT5G32440, AT5G32470, AT5G34829, AT5G35930, AT5G36280, AT5G36960, AT5G37050, AT5G37667, AT5G38197, AT5G38212, AT5G38370, AT5G38670, AT5G38720, AT5G38730, AT5G38980,
AT5G38990, AT5G39020, AT5G39535, AT5G40190, AT5G40645, AT5G40720, AT5G40847, AT5G40860, AT5G40960, AT5G40970, AT5G41750, AT5G41760, AT5G41940, AT5G41980, AT5G42110, AT5G42420, AT5G42560, AT5G43245, AT5G43420, AT5G43960, AT5G44230, AT5G44320, AT5G44330, AT5G44520, AT5G44540,
AT5G44760, AT5G45200, AT5G45700, AT5G45740, AT5G45745, AT5G45880, AT5G46380, AT5G46390, AT5G46730, AT5G47030, AT5G47090, AT5G47229, AT5G47690, AT5G47940, AT5G48530, AT5G48590, AT5G48710, AT5G48730, AT5G49110, AT5G49138, AT5G49430, AT5G49435, AT5G49500, AT5G49555, AT5G49560,
AT5G49690, AT5G49700, AT5G49840, AT5G50220, AT5G50780, AT5G50860, AT5G51110, AT5G51380, AT5G51440, AT5G51530, AT5G51540, AT5G51560, AT5G51900, AT5G51920, AT5G52070, AT5G52420, AT5G52950, AT5G52960, AT5G53110, AT5G53260, AT5G53440, AT5G53800, AT5G53850, AT5G54100, AT5G54540,
AT5G54870, AT5G54970, AT5G55040, AT5G55060, AT5G55140, AT5G55210, AT5G55220, AT5G55460, AT5G55505, AT5G55508, AT5G55580, AT5G55600, AT5G55610, AT5G55670, AT5G56140, AT5G56260, AT5G56670, AT5G57035, AT5G57170, AT5G57200, AT5G57410, AT5G57460, AT5G57535, AT5G57890, AT5G58150,
AT5G58160, AT5G58480, AT5G58490, AT5G58610, AT5G58790, AT5G59060, AT5G59070, AT5G59650, AT5G59770, AT5G59970, AT5G60030, AT5G60460, AT5G60548, AT5G60590, AT5G60670, AT5G60700, AT5G60840, AT5G61180, AT5G61412, AT5G61490, AT5G61630, AT5G61865, AT5G62065, AT5G62080, AT5G62200,
AT5G62290, AT5G62370, AT5G62650, AT5G62770, AT5G62865, AT5G62930, AT5G63080, AT5G63085, AT5G63380, AT5G63480, AT5G63500, AT5G63620, AT5G63690, AT5G63830, AT5G64090, AT5G64170, AT5G64180, AT5G64220, AT5G64320, AT5G64640, AT5G64670, AT5G64680, AT5G64710, AT5G64730, AT5G65120,
AT5G65180, AT5G65340, AT5G65445, AT5G65490, AT5G65495, AT5G65560, AT5G65570, AT5G65615, AT5G66005, AT5G66010, AT5G66060, AT5G66080, AT5G66090, AT5G66240, AT5G66260, AT5G66590, AT5G66810, AT5G66840, AT5G66860, AT5G67010, AT5G67020, AT5G67090, AT5G67170, AT5G67220, AT5G67411,
AT5G67430, AtCaN2, ATCHX8, ATE1, ATE2, ATERDJ3A, ATH9, ATL43, ATL63, ATNTH1, ATPC2, ATPD, ATPUP13, ATRAD17, ATRER1C1, ATRPAC42, ATS2, AtS40-3, ATSAC1B, ATSMC2, ATSTE14B, ATSTE24, ATSUV3, ATVPS33, ATXR2,
AUG7, AVA-P2, AVA-P4, B73, BARD1, BBX16, BBX21, BBX30, BET10, BETA-OHASE 1, BGLU19, BGLU46, BIM2, BIO2, BIOF, BLOS1, BON2, BPA1, BPG2, BPS2, BRCA2(IV), BS14A, BSK1, BSK10, BSK11,
BSK3, BSK9, BT1, BUB3.1, BXL1, bZIP16, BZIP25, BZO2H1, BZO2H3, c-NAD-MDH1, C4H, CAK1AT, CAK4, CalS7, CAM3, Cand7, CAP1, CAT5, CAX2, CAX4, CBSX4, CCC1, CCD7, CCR1, CCS,
CDC48C, CDKC2, CEN2, CFIM-25, CFM2, CGL1, CHR1, CHR42, CHX20, CINV1, CIPK18, CIPK26, CIPK4, CIPK7, CIPK9, CKA3, CKB1, CKX7, CLC-E, CLC-F, CLE14, CLE40, CLH1, CLPB3, CLPP6,
CLPS3, CLT2, CLUB, CMT2, CNGC10, CNGC18, COAD, COL3, COL5, COS1, COV1, COX10, COX17, CPD, CPK16, CPK30, Cpn60alpha2, CPNIFS, cPT1, CRD1, CRF7, CRK10, CRK24, CRK3, CRT1a,
CRY3, CSD2, CSLB01, CSLD6, CSP3, CSP41A, CSR1, CTF18, CUC1, CXE18, CXIP4, CYCA3;2, CYCB1;3, CYP38, CYP51G1, CYP706A3, CYP709B2, CYP71B21, CYP71B9, CYP79F2, CYSB, DAA1, DAD1, DAU2, DBR1,
DDB2, DEAR2, DECOY, DEG15, DEG6, DEG9, DEL1, DELTA-OAT, DER2.1, DFO, DHAR3, DHDPS1, DHNAT2, DHS1, DI21, DOG1, DRM2, DRNL, DRS1, DRT102, DRT112, DTX35, E12A11, E13L3, E2F3,
EC1.5, ECHIA, ECT3, EDA9, EDR2, EGY2, EIF2, EIF4B1, EIL3, ELC, ELF4-L4, ELF6, ELF7, ELF9, ELO3, ELP2, EMB1303, emb1473, EMB1873, EMB2219, EMB2261, EMB2369, emb2411, EMB2421, EMB2654,
EMB2730, emb2734, emb2737, EMB2752, EMB2771, EMB2788, EMB2795, EMB3143, EMB93, ENGase85B, ENO1, ENODL15, ENODL16, ENODL17, ENODL18, ENODL19, ENODL7, EPS1, ER-ANT1, ERD5, ERF10, ERF11, ERF3, ERF9, ERL2,
ETFBETA, EXL5, EXO70B2, EXO70D1, EXO70G2, EXO70H6, EXO84B, EXP3, EXPA13, EXPA9, EYE, FADA, FAS2, FBA4, FBH2, FBS4, FD1, FDM1, FEI1, Fes1C, FH4, FHA2, FHIT, FHL, FHY1,
FIP1, FKBP15-2, FLA13, FLA17, FLU, FMO GS-OX5, FOLT1, FRI, FRL2, FRO3, FRS6, FTRA1, FtsHi1, FU, FUS9, FZL, FZR3, G4, GA3OX4, GAD2, GAF1, GAMMA CAL1, GAMMA-H2AX, GAMMA-TIP, GAPCP-2,
GATA7, GAUT2, GAUT3, GCH, GCL1, GCL2, GCN2, GDI, GDPD5, GEA6, GEK1, GEM, GG1, GGPS4, GH3.1, GH9B5, GH9B6, GIF3, GIK, GILP, GIP1, GlcNAc1pUT1, GLDH, GLDP2, GLIP6,
GLT1, GLY1, GMII, GPAT6, GPP1, GR-RBP3, GRF6, GRIK2, GRP19, GS1, GSK1, GSL1, GSTF8, GSTT2, GSTU13, GTE2, GTE8, GTR2, GUN4, HA2, HAG1, HAG2, HAP6, HB-1, HB-7,
HB26, HBP5, HDA15, HDR, HDT4, HEB1, HEMC, HEN2, HGPT, HHP3, HIT1, HIT3, HKL1, HKL3, HLS1, HMA5, HMGA, HMT-1, Hop2, HOS15, HP6, HRD, HRS1, HSA32, HSF1,
HSF3, HSFA1E, HSFB4, HSI2, HTB2, HTB9, HTR11, HVA22K, HXK2, HXK3, IAA7, IAGLU, IAR4, ICK1, ICK3, ICK6, ILP1, IM, IMD1, IMD2, IMD3, IMPL1, IMS1, INDH, IPK2a,
IPP2, IQD24, IQD27, IQD5, IRX14-L, ISPF, J20, JAZ3, JMJ14, KAT3, KDTA, KEA1, KLCR1, KOR2, KRP2, KRP6, KT5, KUF1, LACS6, LARP6a, LARP6c, LBD11, LBD20, LBD4, LCBK1,
LCBK2, LCV3, LEW3, LFR, LFY, LHCB4.1, LHCB6, LOH1, LPA1, LPA2, LPA3, LPD1, LPPbeta, LRX3, LSF1, LSM1B, LSP1, LST8-1, LSU1, LSU3, LUL3, LUL4, MAA3, MAB1, MAC5A,
MAD1, MAK10, MAP1B, MAP1D, MAP2A, MAP70-2, MAPKKK17, MAPKKK18, MBD4, MBD8, MBF1A, MBF1C, MCM5, MCM8, MCM9, MDAR6, MED22B, MEE12, MEE32, MEE39, MEE48, MEF19, MEI1, MENG, MGP3,
MGT4, MGT5, MIF3, Mik, MIR161, MIR777, MIR848, MIRO2, MKK5, MKK7, MLH1, MLO10, MLO13, MORF6, MOS6, MRB1, MRH2, MRL1, MRL7, MRPL11, MS5, MSH7, MSL6, mtLPD1, MTM2,
MTO2, MTP11, MTR4, MUR3, MURE, MVD1, MYB119, MYB120, MYB25, MYB64, MYBC1, MYC3, NAC070, NAC077, NAC086, NAC089, NAC102, NACA3, NAF1, NAGS2, NAM, NAP12, NAP7, NBP35, NCED3,
NCED4, NCED5, NDL1, NDL3, NDP1, NDPK2, NEF1, NEK3, NERD, NET3A, NF-YB11, NF-YC1, NF-YC4, NF-YC7, NFD6, NFU2, NHL25, NHL3, NHL8, NHX5, NHX6, NIA1, NIC2, NIG, NIR1,
NOF1, NOXY2, NPX1, NRAMP3, NRPA1, NRPA2, NRPB2, NRPB7, NRPC1, NRPD2A, NRPD2B, NRT1.1, NS1, NSL1, NTMC2T5.1, NTRA, NTRB, NTRC, NTT, NUDT16, NUDT21, NUDT22, NUDT7, NUDX1, NUDX25,
NUDX26, NUP1, OBE1, OEP6, OFP12, OGG1, OHP, OLEO1, OMR1, ORC6, ORG1, ORP1A, OSM34, OTC, OTP43, OTP85, OVA6, P5CS1, PA200, PAA2, PAB7, PAD1, PAD2, PAM68, PAP15,
PAP22, PAP23, PAP9, PBD2, PCFS4, PCK2, PDC2, PDC3, PDE247, PDE312, PDE320, PDE331, PDIL1-3, PDIL1-4, PDIL5-1, PDLP7, PDS1, PDV1, PEP, PERK1, PERK11, PERK14, PERK3, PETE1, PEX11C,
PEX13, PEX19-2, PEX5, PFC1, PFD3, PFI, PFK2, PFK5, PFN2, PGL34, PGM, PGP1, PGSIP6, PGSIP8, PHB3, PHB4, PHOS32, PHOT2, Phox4, PHR1, PHT1;7, PHT3;1, PHT3;3, PI-4KBETA2, PIF3,
PIN6, PIP1;5, PIPK10, PIPK11, PIRL2, PK1, PK3, PKS2, PLA-I{beta]2, PLAT1, PLDBETA1, PLDP2, PLL1, PLL3, PLS, PME2, PME3, PME38, PMSR1, PMSR3, PNC1, PnsB1, PP2-A1, PP2-A15, PP2-B1,
PP2-B10, PP2A-2, PP2CG1, PPa6, PQL3, PRA1.B1, PRA1.B6, PRA1.E, PRA1.H, PREP1, PRF1, PRF3, PRF5, PrfB3, PRMT10, PRMT3, PRMT6, PRP40B, PRS3, PRX52, PRXIIF, PSAD-1, PSAD-2, PSAE-2, PSAH-1,
PSAH2, PSAT1, PSB27, PSBO2, PSBP-2, PSBR, PSBTN, PSD1, PTAC13, PTAC3, PTB1, PTP1, PTR1, PUB13, PUB17, PUB49, PUB9, PUM13, PUM20, PYL13, PYL7, PYRB, QC, QQT1, QWRF6,
QWRF9, RAB1C, RABA1c, RABA1g, RABA2b, RABA4B, RAD23A, RAD23B, RAD23C, RAD5, RAD52-2, RAD54, RALFL25, RALFL33, RAP2.11, RAP2.9, RAPTOR1, RARE1, RBL, RBL1, RBL10, RBP45A, RBR1, RCD1, RD2,
RDM1, RECA1, RECQL2, REN1, RFC3, RIC3, RIC7, RID3, RIE1, RIN1, RLK902, RLP16, RLP45, ROD1, ROF1, ROPGEF12, ROS3, RPA2, RPE, RPL23AA, RPL3B, RPS10, RPS2, RPSAb, RPT2a,
RPT4A, RRP41, RS2Z32, RS31a, RSW10, RSW3, RUS1, SAMBA, SAP, SAR1, SARA1A, SC35, SCC3, SCL28, SCL8, SCO1, SCO2, scpl48, SD3, SDG16, SDH1-2, SDH2-1, SDH2-2, SDH2-3, SDH4,
SDN2, SDR5, SEC15B, SECE1, SEF, SERAT1;1, SFC, SFR6, SHA, SHH2, SHOT1, SHW1, SIGF, SIP2, SIP3, SIR, SIRANBP, SIRB, SK13, SK14, SK20, SK21, SKIP2, SKIP6, SKOR,
SKS1, SKS2, sks5, SLG1, SLOMO, SLP1, SMT1, SMT3, SNF7.1, SNRK2.1, SNRK2.4, SOS5, SOX, SPL2, SPP, SPPL3, SPPL5, SQE2, SQE3, SQS1, SR34b, SRC2, SRO1, SRO2, SRS2,
STE1, STL2P, STN8, STT3A, STY8, SUC1, SULA, SULTR3;1, SUS2, SUVR4, SVR3, SWI3B, SYN1, SYN3, SYNC1, SYNC3, SYP122, SYP43, TAF15b, TAF4B, TAFII21, TAP38, TAP46, TAPX, TAS1C,
TBL32, TBL45, TEL2, TEM1, TERT, TET12, TEX1, TH1, THM1, Tic20-I, Tic20-II, TIC21, TIF3H1, TIL1, TIM, TIM17-1, TIM23-1, TIM44-1, TIM9, TIP2, TIR1, TLP2, TMM, TMN1, TMN7,
TOC159, TOC64-III, TOM22-V, TOM3, TOM40, TPK2, TPS11, TRFL7, TRM10, TRM25, TRN1, TRO, TRS120, TRX z, TRX-M4, TRXF1, TRXF2, TSK, TT5, TTG1, TTN1, TUF, U11/U12-31K, UBA1A, UBC32,
UBC37, UBP17, UBP2, UBP7, UCC3, UCP3, UDG4, UGT74B1, UGT78D3, UGT85A4, UGT85A7, UMAMIT2, UMAMIT43-psi, UNE18, UPL1, UTR1, VAMP714, VAT1, VFB1, VFB3, VIK, VIP3, VPS35C, WEE1, WHY3,
WIN1, WIP3, WOX14, WPP2, WRKY19, WRKY24, WRKY26, WRKY27, WRKY35, WRKY38, WRKY58, WTF1, XCT, XDH2, XIA, XID, XIF, XRCC3, XRN2, XT1, XTH12, XW6, XXT3, XXT4, Y14,
YLMG2, YLS8, YSL6, Z-ISO, ZCF125, ZEU1, ZFP10, ZFP5, ZFP8, ZIP3, ZIP6

Regulon: ERF8 binding targets
Family: AP2EREBP
Product: ethylene response factor 8
GEO sample: GSM1925111
